thin retinal inner nuclear layer
Mus musculus (genes given as human orthologs), Harmonizome dataset MPO Gene-Phenotype Associations

reduced thickness of the retinal layer which contains the cell bodies of bipolar, horizontal, and amacrine cells (Mammalian Phenotype Ontology, MP_0008511)

Link: http://www.informatics.jax.org/searches/Phat.cgi?id=MP:0008511
Set type: phenotype
Association: gene-phenotype associations from phenotyping studies of knockout mice
Measurement: association by various assays depending on phenotype

Genes (27):
NPHP4, FKRP, BARHL2, CLCN7, SOD2, FSCN2, PFDN5, SAXO6, GNAT1, BHLHE22, RPL24, APOE, POU4F2, LHFPL2, ATOH7, BMP4, LARGE1, POMGNT1, MCOLN1, SEMA4A, MAB21L1, LAMA1, OTX2, NR2E1, RORB,
TRIM2, LGR4
